malignant pleural mesothelioma
Rattus norvegicus, Rat Genome Database disease ontology annotations

A pleural cancer that has material basis in mesothelium cells.

Identifier: DOID:7474
Synonyms: malignant mesothelioma of pleura
Parent terms: is a respiratory system cancer; is a malignant mesothelioma; is a pleural cancer
Evidence codes: ISO sequence orthology

Genes annotated directly (20):
- Bap1 (BRCA1 associated deubiquitinase 1): disease progression, ISO PMID:27422796
- Birc5 (baculoviral IAP repeat-containing 5): exacerbates, ISO PMID:17253596
- Birc7 (baculoviral IAP repeat-containing 7): ameliorates, ISO PMID:17253596
- Chrna7 (cholinergic receptor nicotinic alpha 7 subunit): ameliorates, ISO PMID:18722110
- Csf1r (colony stimulating factor 1 receptor): ISO PMID:24722292
- Emx2 (empty spiracles homeobox 2): exacerbates, ISO PMID:25023662
- Ezh2 (enhancer of zeste 2 polycomb repressive complex 2 subunit): disease progression, ISO PMID:22028491
- Il7r (interleukin 7 receptor): disease progression, ISO PMID:26155428
- Kdm6a (lysine demethylase 6A): ISO PMID:28197626
- Mir192 (microRNA 192): ISO PMID:26125439
- Mir193a (microRNA 193a): ISO PMID:26125439
- Mir200b (microRNA 200b): ISO PMID:26125439
- Mlh1 (mutL homolog 1): disease progression, ISO PMID:23810210
- Ncoa2 (nuclear receptor coactivator 2): ameliorates, ISO PMID:22011668
- Nf2 (NF2, moesin-ezrin-radixin like (MERLIN) tumor suppressor): ISO PMID:26928227 | disease progression, ISO PMID:26493618; ISO PMID:27378628
- Rad21 (RAD21 cohesin complex component): ISO PMID:19380173
- Setd2 (SET domain containing 2, histone lysine methyltransferase): ISO PMID:26928227 | disease progression, ISO PMID:33691361
- Slc7a5 (solute carrier family 7 member 5): ISO PMID:24912849 | disease progression, ISO PMID:22199264
- Smo (smoothened, frizzled class receptor): disease progression, ISO PMID:23379358; ISO PMID:33209614
- Xiap (X-linked inhibitor of apoptosis): ameliorates, ISO PMID:17253596
